Phenotype: stress resistance: decreased
Species: Candida albicans SC5314
Database: Candida Genome Database phenotype annotations
Description: The level of resistance to stress conditions.

Genes whose perturbation gives this phenotype (6):
- ENT2: null, homozygous diploid, classical genetics, extreme hypoxia PMID:41387683
- SAK1: null, homozygous diploid, classical genetics, decreased fitness under osmotic, alkaline, and acidic stress PMID:38949302
- ERG251 (Erg251p): null, homozygous diploid, classical genetics, extreme hypoxia PMID:41387683; reduction of function, homozygous diploid, classical genetics, extreme hypoxia, phenocopies the null mutant PMID:41387683
- PDC11 (indolepyruvate decarboxylase 1): null, homozygous diploid, classical genetics, extreme hypoxia PMID:41387683
- HFL1 (DNA polymerase epsilon noncatalytic subunit): reduction of function, heterozygous diploid, classical genetics, point mutant phenocopies the null mutant, indicating that interactions are required PMID:39207097
- SNF1 (AMP-activated serine/threonine-protein kinase catalytic subunit): null, homozygous diploid, classical genetics, decreased fitness under osmotic, alkaline, and acidic stress PMID:38949302
